# fatty acid alpha-oxidation (GO:0001561)

Organism: Homo sapiens
Source: miEAA, GO Annotations indirect mature

microRNAs (63):
- hsa-let-7b-5p
- hsa-miR-1-3p
- hsa-miR-106a-3p
- hsa-miR-1237-3p
- hsa-miR-1248
- hsa-miR-125b-5p
- hsa-miR-130a-3p
- hsa-miR-130b-3p
- hsa-miR-155-5p
- hsa-miR-15a-5p
- hsa-miR-15b-5p
- hsa-miR-16-5p
- hsa-miR-193b-3p
- hsa-miR-195-5p
- hsa-miR-196a-5p
- hsa-miR-197-3p
- hsa-miR-204-5p
- hsa-miR-20a-5p
- hsa-miR-211-5p
- hsa-miR-2276-5p
- hsa-miR-23b-3p
- hsa-miR-301a-3p
- hsa-miR-301b-3p
- hsa-miR-3140-5p
- hsa-miR-3184-3p
- hsa-miR-3616-5p
- hsa-miR-3666
- hsa-miR-374c-5p
- hsa-miR-3925-3p
- hsa-miR-3929
- hsa-miR-4287
- hsa-miR-4295
- hsa-miR-4433a-3p
- hsa-miR-4452
- hsa-miR-4469
- hsa-miR-4478
- hsa-miR-4496
- hsa-miR-454-3p
- hsa-miR-4540
- hsa-miR-4680-3p
- hsa-miR-4685-3p
- hsa-miR-4768-3p
- hsa-miR-4795-5p
- hsa-miR-515-5p
- hsa-miR-519a-3p
- hsa-miR-519b-3p
- hsa-miR-519c-3p
- hsa-miR-519e-5p
- hsa-miR-526b-5p
- hsa-miR-554
- hsa-miR-573
- hsa-miR-590-3p
- hsa-miR-642a-5p
- hsa-miR-655-3p
- hsa-miR-6832-3p
- hsa-miR-6838-3p
- hsa-miR-6867-3p
- hsa-miR-6868-3p
- hsa-miR-6892-3p
- hsa-miR-7113-3p
- hsa-miR-766-3p
- hsa-miR-766-5p
- hsa-miR-93-3p
